GO term: organelle inheritance
Species: Saccharomyces cerevisiae S288C
Database: Gene Ontology annotations
Description: The partitioning of organelles between daughter cells at cell division.
Identifier: GO:0048308
Parent terms: is a organelle organization
Child terms with annotated genes: mitochondrion inheritance (24); vacuole inheritance (19); peroxisome inheritance (8); endoplasmic reticulum inheritance (13); Golgi inheritance (4)
Aspect: biological process
Evidence codes: IEA electronic annotation

Genes annotated directly (2):
- MYO2 (myosin 2): involved in, IEA
- MYO4 (myosin 4): involved in, IEA

Further genes annotated to more specific terms (57):
- ABF2 (DNA-binding protein ABF2)
- ACT1 (actin)
- ADY3 (Ady3p)
- ALO1 (D-arabinono-1,4-lactone oxidase)
- ARC15 (Arc15p)
- ARP2 (actin-related protein 2)
- BUL1 (ubiquitin-ubiquitin ligase BUL1)
- CLA4 (serine/threonine protein kinase CLA4)
- DNM1 (dynamin-related GTPase DNM1)
- FRK1 (protein kinase FRK1)
- GEM1 (ERMES complex Ca(2+)-binding regulatory GTPase GEM1)
- ICE2 (Ice2p)
- INP1 (Inp1p)
- INP2 (Inp2p)
- KIN4 (putative serine/threonine protein kinase KIN4)
- MDM1 (Mdm1p)
- MDM12 (ERMES complex subunit MDM12)
- MDM20 (Mdm20p)
- MDM31 (Mdm31p)
- MDM32 (Mdm32p)
- MDM36 (Mdm36p)
- MGM1 (dynamin-related GTPase MGM1)
- MMR1 (Mmr1p)
- NAT3 (peptide alpha-N-acetyltransferase complex B subunit NAT3)
- NUM1 (Num1p)
- OLE1 (stearoyl-CoA 9-desaturase)
- PEP12 (SNAP receptor PEP12)
- PEP7 (phosphatidylinositol-3-phosphate binding protein)
- PEX19 (Pex19p)
- PEX3 (Pex3p)
- PHB1 (prohibitin subunit PHB1)
- PHB2 (prohibitin subunit PHB2)
- PTC1 (type 2C protein phosphatase PTC1)
- RET2 (coatomer subunit delta)
- RTN1 (Rtn1p)
- RTN2 (Rtn2p)
- SCS2 (phosphatidylinositol-binding protein SCS2)
- SEC3 (GTP-Rho binding exocyst subunit SEC3)
- SEC5 (exocyst subunit SEC5)
- SEC8 (exocyst subunit SEC8)
- SEY1 (dynamin-like GTPase SEY1)
- SHE3 (She3p)
- STE20 (mitogen-activated protein kinase kinase kinase kinase STE20)
- SWA2 (auxilin-like protein SWA2)
- TRX1 (thioredoxin TRX1)
- TRX2 (thioredoxin TRX2)
- VAC17 (Vac17p)
- VAC7 (Vac7p)
- VAC8 (protein anchor VAC8)
- VPS15 (ubiquitin-binding serine/threonine protein kinase VPS15)
- VPS21 (Rab family GTPase VPS21)
- VPS3 (CORVET complex subunit VPS3)
- VPS45 (Vps45p)
- VPS9 (guanine nucleotide exchange factor VPS9)
- YOP1 (Yop1p)
- YPT11 (Rab family GTPase YPT11)
- YPT7 (Rab family GTPase YPT7)
